Gene list: positive regulation of axon regeneration (GO:0048680)
Species: Caenorhabditis elegans
Database: WormEnrichr library GO Biological Process 2018
Set type: genes annotated to a Gene Ontology biological process

Genes (9):
ddr-1, egl-30, egl-8, emb-9, faah-1, mlk-1, shc-1, svh-2, tpa-1
